Organism: Mus musculus
Source: miEAA, GO Annotations indirect mature

microRNAs (9):
- mmu-miR-137-3p
- mmu-miR-153-3p
- mmu-miR-17-5p
- mmu-miR-20a-5p
- mmu-miR-26a-5p
- mmu-miR-363-3p
- mmu-miR-471-5p
- mmu-miR-490-5p
- mmu-miR-92a-3p

microRNA set: luteinizing hormone secretion (GO:0032275)
